GO term: quinine 3-monooxygenase activity
Species: Rattus norvegicus
Database: Gene Ontology annotations
Description: Catalysis of the reaction: H+ + NADPH + O2 + quinine = 3-hydroxyquinine + H2O + NADP+.
Identifier: GO:0050591
Synonyms: quinine 3-hydroxylase activity
Parent terms: is a oxidoreductase activity, acting on paired donors, with incorporation or reduction of molecular oxygen, reduced flavin or flavoprotein as one donor, and incorporation of one atom of oxygen
Aspect: molecular function
Evidence codes: ISO sequence orthology

Genes annotated directly (1):
- Cyp3a2 (cytochrome P450, family 3, subfamily a, polypeptide 2): enables, ISO
